GO0051085 chaperone mediated protein folding requiring cofactor
Mus musculus, miEAA, miRWalk GO mature

microRNAs (3):
mmu-miR-124-3p, mmu-miR-125b-5p, mmu-miR-1a-3p
